Cell type: Epithelial cell, Liver, Hepatocellular Carcinoma
Species: Homo sapiens
Database: CellMarker 2.0
Cell Ontology: CL:0000066
Papers: HNF4α regulates sulfur amino acid metabolism and confers sensitivity to methionine restriction in liver cancer. Nature communications 2020 (PMID 32770044) | Onco-fetal Reprogramming of Endothelial CellsDrives Immunosuppressive Macrophages inHepatocellular Carcinoma. Cell 2020 (PMID 32976798)
Tissue: Liver
Condition: Hepatocellular Carcinoma

Marker genes (5):
- CPED1 (cadherin like and PC-esterase domain containing 1): experiment (PMID 32770044)
- Cytokeratin: experiment (PMID 32770044)
- KRT126P (keratin 126, pseudogene): reported as KRT; experiment (PMID 32976798)
- TJP1 (tight junction protein 1): reported as ZO-1; experiment (PMID 32770044)
- E-cadherin: experiment (PMID 32770044)
